Organism: Homo sapiens
Source: Blood transcription modules (Li and others, 2014)

Genes (13):
EEF1B2, EEF1G, EEF1G /// TUT1, EIF3D, EIF3E, EIF3F, EIF3G, EIF3H, EIF3K, FBL, LOC100294182 /// RPL3, PHB2, UXT

Module: translation initiation factor 3 complex (M245)
